Organism: Homo sapiens
Source: Enrichr library DSigDB
Set type: genes related to a drug: targets, kinase assay hits, perturbation signatures and literature links
Resource: http://tanlab.ucdenver.edu/DSigDB/DSigDBv1.0/

Genes (70):
- ABCB1 (ATP binding cassette subfamily B member 1)
- ABCB11 (ATP binding cassette subfamily B member 11)
- ABCC2 (ATP binding cassette subfamily C member 2)
- ADRB2 (adrenoceptor beta 2)
- AHR (aryl hydrocarbon receptor)
- AR (androgen receptor)
- ATXN2 (ataxin 2)
- AVPR2 (arginine vasopressin receptor 2)
- BAZ2B (bromodomain adjacent to zinc finger domain 2B)
- CASP3 (caspase 3)
- CBX1 (chromobox 1)
- CDK1 (cyclin dependent kinase 1)
- CDK4 (cyclin dependent kinase 4)
- CDKN1A (cyclin dependent kinase inhibitor 1A)
- CDKN1B (cyclin dependent kinase inhibitor 1B)
- CFL1 (cofilin 1)
- CYP19A1 (cytochrome P450 family 19 subfamily A member 1)
- CYP1A2 (cytochrome P450 family 1 subfamily A member 2)
- CYP2B6 (cytochrome P450 family 2 subfamily B member 6)
- CYP2C19 (cytochrome P450 family 2 subfamily C member 19)
- CYP2C8 (cytochrome P450 family 2 subfamily C member 8)
- CYP2C9 (cytochrome P450 family 2 subfamily C member 9)
- CYP2D6 (cytochrome P450 family 2 subfamily D member 6 (gene/pseudogene))
- CYP3A4 (cytochrome P450 family 3 subfamily A member 4)
- CYP3A5 (cytochrome P450 family 3 subfamily A member 5)
- CYP3A7 (cytochrome P450 family 3 subfamily A member 7)
- CYP51A1 (cytochrome P450 family 51 subfamily A member 1)
- CYTH2 (cytohesin 2)
- DRD1 (dopamine receptor D1)
- EIF2A (eukaryotic translation initiation factor 2A)
- ESR1 (estrogen receptor 1)
- F2RL1 (F2R like trypsin receptor 1)
- FOS (Fos proto-oncogene, AP-1 transcription factor subunit)
- GFAP (glial fibrillary acidic protein)
- GLP1R (glucagon like peptide 1 receptor)
- GMNN (geminin DNA replication inhibitor)
- GPR55 (G protein-coupled receptor 55)
- GSTP1 (glutathione S-transferase pi 1)
- HIF1A (hypoxia inducible factor 1 subunit alpha)
- HK2 (hexokinase 2)
- HSP90AA1 (heat shock protein 90 alpha family class A member 1)
- HSPB1 (heat shock protein family B (small) member 1)
- IGFBP1 (insulin like growth factor binding protein 1)
- JUN (Jun proto-oncogene, AP-1 transcription factor subunit)
- KCNH2 (potassium voltage-gated channel subfamily H member 2)
- KCNK3 (potassium two pore domain channel subfamily K member 3)
- KCNK9 (potassium two pore domain channel subfamily K member 9)
- KCNN4 (potassium calcium-activated channel subfamily N member 4)
- KCNQ1 (potassium voltage-gated channel subfamily Q member 1)
- KDM4A (lysine demethylase 4A)
- MAPK1 (mitogen-activated protein kinase 1)
- MYC (MYC proto-oncogene, bHLH transcription factor)
- NCOA1 (nuclear receptor coactivator 1)
- NFE2L2 (NFE2 like bZIP transcription factor 2)
- NPSR1 (neuropeptide S receptor 1)
- NR1H4 (nuclear receptor subfamily 1 group H member 4)
- NR1I2 (nuclear receptor subfamily 1 group I member 2)
- NR1I3 (nuclear receptor subfamily 1 group I member 3)
- NR3C1 (nuclear receptor subfamily 3 group C member 1)
- PPARD (peroxisome proliferator activated receptor delta)
- PPARG (peroxisome proliferator activated receptor gamma)
- PPP1CA (protein phosphatase 1 catalytic subunit alpha)
- SLC12A5 (solute carrier family 12 member 5)
- TDP1 (tyrosyl-DNA phosphodiesterase 1)
- THPO (thrombopoietin)
- TMEFF2 (transmembrane protein with EGF like and two follistatin like domains 2)
- TP53 (tumor protein p53)
- TRPM2 (transient receptor potential cation channel subfamily M member 2)
- TSHR (thyroid stimulating hormone receptor)
- UGT1A1 (UDP glucuronosyltransferase family 1 member A1)

Gene set: clotrimazole CTD 00005691
